Organism: Schizosaccharomyces pombe
Source: PomBase single-locus phenotype annotations

Genes whose perturbation gives this phenotype (251):
- rps602: rps602delta (deletion, cell growth assay) PMID:37787768
- pnk1 (DNA kinase/phosphatase Pnk1): pnk1delta (deletion, cell growth assay) PMID:37787768
- ppk38: ppk38delta (deletion, cell growth assay) PMID:37787768
- SPOM_SPBC530.11C: SPBC530.11cdelta (deletion, cell growth assay) PMID:37787768
- SPOM_SPBC1773.04: SPBC1773.04delta (deletion, cell growth assay) PMID:37787768
- SPOM_SPAP8A3.07C: aro3delta (deletion, cell growth assay) PMID:37787768
- rox3: rox3delta (deletion, cell growth assay) PMID:37787768
- rng8: rng8delta (deletion, cell growth assay) PMID:37787768
- cul4: cul4delta (deletion, cell growth assay) PMID:37787768
- ckb1: ckb1delta (deletion, cell growth assay) PMID:37787768
- pho1: pho1delta (deletion, cell growth assay) PMID:37787768
- spo15: spo15delta (deletion, cell growth assay) PMID:37787768
- sdc1: sdc1delta (deletion, cell growth assay) PMID:37787768
- rpl3601: rpl3601delta (deletion, cell growth assay) PMID:37787768
- dug1: dug1delta (deletion, cell growth assay) PMID:37787768
- cgs2 (dual-specifity cAMP/cGMP phosphodiesterase Cgs2): cgs2delta (deletion, cell growth assay) PMID:37787768
- mal1: mal1delta (deletion, cell growth assay) PMID:37787768
- aga1: aga1delta (deletion, cell growth assay) PMID:37787768
- meu7: meu7delta (deletion, cell growth assay) PMID:37787768
- ubx4: ubx4delta (deletion, cell growth assay) PMID:37787768
- cpn1: cpn1delta (deletion, cell growth assay) PMID:37787768
- izh3: izh3delta (deletion, cell growth assay) PMID:37787768
- tco89: tco89delta (deletion, cell growth assay) PMID:37787768
- cdr1: cdr1delta (deletion, cell growth assay) PMID:37787768
- dad2: dad2delta (deletion, cell growth assay) PMID:37787768
- tgp1: tgp1delta (deletion, cell growth assay) PMID:37787768
- nup61: nup61delta (deletion, cell growth assay) PMID:37787768
- spc2: spc2delta (deletion, cell growth assay) PMID:37787768
- ips1: ips1delta (deletion, cell growth assay) PMID:37787768
- pth2 (aminoacyl-tRNA hydrolase): pth2delta (deletion, cell growth assay) PMID:37787768
- pdc2: pdc2delta (deletion, cell growth assay) PMID:37787768
- dbl2: dbl2delta (deletion, cell growth assay) PMID:37787768
- wtf10: wtf10delta (deletion, cell growth assay) PMID:37787768
- SPOM_SPAC27D7.11C: SPAC27D7.11cdelta (deletion, cell growth assay) PMID:37787768
- SPOM_SPAC1F12.06C: SPAC1F12.06cdelta (deletion, cell growth assay) PMID:37787768
- grh1: grh1delta (deletion, cell growth assay) PMID:37787768
- SPOM_SPAC1F7.11C: SPAC1F7.11cdelta (deletion, cell growth assay) PMID:37787768
- swr1 (Swr1 complex histone chaperone module subunit, SNF2 family ATP-dependent chromatin remodeller Swr1): swr1delta (deletion, cell growth assay) PMID:37787768
- gmh6 (alpha-1,2-galactosyltransferase): gmh6delta (deletion, cell growth assay) PMID:37787768
- agn1: agn1delta (deletion, cell growth assay) PMID:37787768
- duc2: duc2delta (deletion, cell growth assay) PMID:37787768
- cbf12: cbf12delta (deletion, cell growth assay) PMID:37787768
- rpl2002: rpl2002delta (deletion, cell growth assay) PMID:37787768
- bst1: bst1delta (deletion, cell growth assay) PMID:37787768
- ght5: ght5delta (deletion, cell growth assay) PMID:37787768
- SPOM_SPAC16E8.05C: SPAC16E8.05cdelta (deletion, cell growth assay) PMID:37787768
- ept1: ept1delta (deletion, cell growth assay) PMID:37787768
- sus1: sus1delta (deletion, cell growth assay) PMID:37787768
- efm4: efm4delta (deletion, cell growth assay) PMID:37787768
- ebs1 (EST1 family protein): esl1delta (deletion, cell growth assay) PMID:37787768
- pek1: pek1delta (deletion, cell growth assay) PMID:37787768
- SPOM_SPBC1604.03C: SPBC1604.03cdelta (deletion, cell growth assay) PMID:37787768
- cig1: cig1delta (deletion, cell growth assay) PMID:37787768
- ker1: ker1delta (deletion, cell growth assay) PMID:37787768
- cwf14: cwf14delta (deletion, cell growth assay) PMID:37787768
- kap114: kap114delta (deletion, cell growth assay) PMID:37787768
- ccp1: ccp1delta (deletion, cell growth assay) PMID:37787768
- elp1: elp1delta (deletion, cell growth assay) PMID:37787768
- rpl901: rpl901delta (deletion, cell growth assay) PMID:37787768
- SPOM_SPAC607.06C: SPAC607.06cdelta (deletion, cell growth assay) PMID:37787768
- rpl2401: rpl2401delta (deletion, cell growth assay) PMID:37787768
- SPOM_SPBC17A3.05C (J domain-containing protein): SPBC17A3.05cdelta (deletion, cell growth assay) PMID:37787768
- SPOM_SPAC4A8.02C: SPAC4A8.02cdelta (deletion, cell growth assay) PMID:37787768
- pdk1: pdk1delta (deletion, cell growth assay) PMID:37787768
- SPOM_SPBC887.17: SPBC887.17delta (deletion, cell growth assay) PMID:37787768
- SPOM_SPAC4H3.01: SPAC4H3.01delta (deletion, cell growth assay) PMID:37787768
- vps68: vps68delta (deletion, cell growth assay) PMID:37787768
- ecm33: ecm33delta (deletion, cell growth assay) PMID:37787768
- nat2: nat2delta (deletion, cell growth assay) PMID:37787768
- SPOM_SPAC11D3.18C: SPAC11D3.18cdelta (deletion, cell growth assay) PMID:37787768
- pma2: pma2delta (deletion, cell growth assay) PMID:37787768
- SPOM_SPBC106.03: SPBC106.03delta (deletion, cell growth assay) PMID:37787768
- aah3: aah3delta (deletion, cell growth assay) PMID:37787768
- nup40: nup40delta (deletion, cell growth assay) PMID:37787768
- arg11 (N-acetyl-gamma-glutamyl-phosphate reductase/acetylglutamate kinase): arg11delta (deletion, cell growth assay) PMID:37787768
- erv41: erv41delta (deletion, cell growth assay) PMID:37787768
- msh3: msh3delta (deletion, cell growth assay) PMID:37787768
- bxi1: bxi1delta (deletion, cell growth assay) PMID:37787768
- mic10: mic10delta (deletion, cell growth assay) PMID:37787768
- pcs2: pcs2delta (deletion, cell growth assay) PMID:37787768
- ste20: ste20delta (deletion, cell growth assay) PMID:37787768
- ppr3: ppr3delta (deletion, cell growth assay) PMID:37787768
- SPOM_SPCC4F11.03C: SPCC4F11.03cdelta (deletion, cell growth assay) PMID:37787768
- SPOM_SPCC63.06: wdr89delta (deletion, cell growth assay) PMID:37787768
- SPOM_SPAC1786.04: SPAC1786.04delta (deletion, cell growth assay) PMID:37787768
- ago1: ago1delta (deletion, cell growth assay) PMID:37787768
- ppk29: ppk29delta (deletion, cell growth assay) PMID:37787768
- SPOM_SPBC23G7.13C: SPBC23G7.13cdelta (deletion, cell growth assay) PMID:37787768
- tim13: tim13delta (deletion, cell growth assay) PMID:37787768
- SPOM_SPBC16E9.02C: SPBC16E9.02cdelta (deletion, cell growth assay) PMID:37787768
- inv1: inv1delta (deletion, cell growth assay) PMID:37787768
- rps1002: rps1002delta (deletion, cell growth assay) PMID:37787768
- phb2: phb2delta (deletion, cell growth assay) PMID:37787768
- gut2: gut2delta (deletion, cell growth assay) PMID:37787768
- cox5: cox5delta (deletion, cell growth assay) PMID:37787768
- ltc2: ltc2delta (deletion, cell growth assay) PMID:37787768
- pht1: pht1delta (deletion, cell growth assay) PMID:37787768
- rpl2802: rpl2802delta (deletion, cell growth assay) PMID:37787768
- fkh2 (DNA-binding forkhead transcription factor Fkh2): fkh2delta (deletion, cell growth assay) PMID:37787768
- nts1: nts1delta (deletion, cell growth assay) PMID:37787768
- epe1: epe1delta (deletion, cell growth assay) PMID:37787768
- SPOM_SPCC1494.08C: SPCC1494.08cdelta (deletion, cell growth assay) PMID:37787768
- aim18: aim18delta (deletion, cell growth assay) PMID:37787768
- dhm2: dhm2delta (deletion, cell growth assay) PMID:37787768
- gdt1: gdt1delta (deletion, cell growth assay) PMID:37787768
- cat1: cat1delta (deletion, cell growth assay) PMID:37787768
- dre4: dre4delta (deletion, cell growth assay) PMID:37787768
- hry1: hry1delta (deletion, cell growth assay) PMID:37787768
- cyp7 (cyclophilin family peptidyl-prolyl cis-trans isomerase Cyp7): cyp7delta (deletion, cell growth assay) PMID:37787768
- zip2: zip2delta (deletion, cell growth assay) PMID:37787768
- mph1 (dual-specificity protein kinase Mph1): mph1delta (deletion, cell growth assay) PMID:37787768
- rpl2402: rpl2402delta (deletion, cell growth assay) PMID:37787768
- SPOM_SPCC18B5.05C: SPCC18B5.05cdelta (deletion, cell growth assay) PMID:37787768
- dip5: dip5delta (deletion, cell growth assay) PMID:37787768
- rpl39: rpl39delta (deletion, cell growth assay) PMID:37787768
- est1: est1delta (deletion, cell growth assay) PMID:37787768
- SPOM_SPBC1683.04: ghf3delta (deletion, cell growth assay) PMID:37787768
- med6: med6delta (deletion, cell growth assay) PMID:37787768
- fta6: fta6delta (deletion, cell growth assay) PMID:37787768
- SPOM_SPAC922.04: SPAC922.04delta (deletion, cell growth assay) PMID:37787768
- tht1: tht1delta (deletion, cell growth assay) PMID:37787768
- twf1: twf1delta (deletion, cell growth assay) PMID:37787768
- ask1: ask1delta (deletion, cell growth assay) PMID:37787768
- mus81: mus81delta (deletion, cell growth assay) PMID:37787768
- dbr1: dbr1delta (deletion, cell growth assay) PMID:37787768
- smd3: smd3delta (deletion, cell growth assay) PMID:37787768
- vac7: vac7delta (deletion, cell growth assay) PMID:37787768
- cta3: cta3delta (deletion, cell growth assay) PMID:37787768
- bdf2: bdf2delta (deletion, cell growth assay) PMID:37787768
- SPOM_SPAC1705.02: SPAC1705.02delta (deletion, cell growth assay) PMID:37787768
- rpp101: rpp101delta (deletion, cell growth assay) PMID:37787768
- rex1: rex1delta (deletion, cell growth assay) PMID:37787768
- tsr401: tsr401delta (deletion, cell growth assay) PMID:37787768
- ect1: ect1delta (deletion, cell growth assay) PMID:37787768
- vps11: vps11delta (deletion, cell growth assay) PMID:37787768
- yhb1 (nitric oxide dioxygenase): yhb1delta (deletion, cell growth assay) PMID:37787768
- not3: not3delta (deletion, cell growth assay) PMID:37787768
- grt1: grt1delta (deletion, cell growth assay) PMID:37787768
- ofd2: ofd2delta (deletion, cell growth assay) PMID:37787768
- trk1: trk1delta (deletion, cell growth assay) PMID:37787768
- ctr1: ctr1delta (deletion, cell growth assay) PMID:37787768
- ppa3: ppa3delta (deletion, cell growth assay) PMID:37787768
- rpp102: rpp102delta (deletion, cell growth assay) PMID:37787768
- SPOM_SPBC530.15C: shp2delta (deletion, cell growth assay) PMID:37787768
- eng1: eng1delta (deletion, cell growth assay) PMID:37787768
- SPOM_SPBP4H10.07: SPBP4H10.07delta (deletion, cell growth assay) PMID:37787768
- nab2: nab2delta (deletion, cell growth assay) PMID:37787768
- hhf1 (histone H4 h4.1): hhf1delta (deletion, cell growth assay) PMID:37787768
- SPOM_SPAC607.02C: SPAC607.02cdelta (deletion, cell growth assay) PMID:37787768
- kin1: kin1delta (deletion, cell growth assay) PMID:37787768
- SPOM_SPAC8F11.08C (esterase/lipase): SPAC8F11.08cdelta (deletion, cell growth assay) PMID:37787768
- mug24: mug24delta (deletion, cell growth assay) PMID:37787768
- rpl1502: rpl1502delta (deletion, cell growth assay) PMID:37787768
- meu34: meu34delta (deletion, cell growth assay) PMID:37787768
- mug131: mug131delta (deletion, cell growth assay) PMID:37787768
- rpl3202: rpl3202delta (deletion, cell growth assay) PMID:37787768
- pkl1: pkl1delta (deletion, cell growth assay) PMID:37787768
- nxt3: nxt3delta (deletion, cell growth assay) PMID:37787768
- ulp2: ulp2delta (deletion, cell growth assay) PMID:37787768
- ctf18: ctf18delta (deletion, cell growth assay) PMID:37787768
- rpl1902: rpl1902delta (deletion, cell growth assay) PMID:37787768
- jmj1: jmj1delta (deletion, cell growth assay) PMID:37787768
- SPOM_SPCC794.15: SPCC794.15delta (deletion, cell growth assay) PMID:37787768
- vps55: vps55delta (deletion, cell growth assay) PMID:37787768
- gpd1: gpd1delta (deletion, cell growth assay) PMID:37787768
- ppk8: ppk8delta (deletion, cell growth assay) PMID:37787768
- sib2: sib2delta (deletion, cell growth assay) PMID:37787768
- spg4: spg4delta (deletion, cell growth assay) PMID:37787768
- ubp11: ubp11delta (deletion, cell growth assay) PMID:37787768
- cyc3 (cytochrome c heme lyase): cyc3delta (deletion, cell growth assay) PMID:37787768
- gls2: gls2delta (deletion, cell growth assay) PMID:37787768
- noc12: noc12delta (deletion, cell growth assay) PMID:37787768
- tip1: tip1delta (deletion, cell growth assay) PMID:37787768
- rpl29: rpl29delta (deletion, cell growth assay) PMID:37787768
- glt1: glt1delta (deletion, cell growth assay) PMID:37787768
- adh8: adh8delta (deletion, cell growth assay) PMID:37787768
- rpl1201: rpl1201delta (deletion, cell growth assay) PMID:37787768
- SPOM_SPAC9.07C (GTPase Rbg1): SPAC9.07cdelta (deletion, cell growth assay) PMID:37787768
- atg2402: atg2402delta (deletion, cell growth assay) PMID:37787768
- gsf1 (protein gsf1): gsf1delta (deletion, cell growth assay) PMID:37787768
- lsb6: lsb6delta (deletion, cell growth assay) PMID:37787768
- hpz2: hpz2delta (deletion, cell growth assay) PMID:37787768
- sin1: sin1delta (deletion, cell growth assay) PMID:37787768
- rpl2301: rpl2301delta (deletion, cell growth assay) PMID:37787768
- ely5: ely5delta (deletion, cell growth assay) PMID:37787768
- shm2: shm2delta (deletion, cell growth assay) PMID:37787768
- fmd2: fmd2delta (deletion, cell growth assay) PMID:37787768
- rpl6: rpl6delta (deletion, cell growth assay) PMID:37787768
- gdh2: gdh2delta (deletion, cell growth assay) PMID:37787768
- bfr1: bfr1delta (deletion, cell growth assay) PMID:37787768
- dsk1: dsk1delta (deletion, cell growth assay) PMID:37787768
- nup60: nup60delta (deletion, cell growth assay) PMID:37787768
- SPOM_SPAC3C7.04: SPAC3C7.04delta (deletion, cell growth assay) PMID:37787768
- lsb5: lsb5delta (deletion, cell growth assay) PMID:37787768
- pho8: pho8delta (deletion, cell growth assay) PMID:37787768
- sdj1 (glyoxylase III Sdj1): sdj1delta (deletion, cell growth assay) PMID:37787768
- cmp7: cmp7delta (deletion, cell growth assay) PMID:37787768
- bub1: bub1delta (deletion, cell growth assay) PMID:37787768
- rpl35A02: rpl35A02delta (deletion, cell growth assay) PMID:37787768
- oxs1: oxs1delta (deletion, cell growth assay) PMID:37787768
- rpl2102: rpl2102delta (deletion, cell growth assay) PMID:37787768
- ubc8: ubc8delta (deletion, cell growth assay) PMID:37787768
- SPOM_SPBP23A10.11C: SPBP23A10.11cdelta (deletion, cell growth assay) PMID:37787768
- ubp14: ubp14delta (deletion, cell growth assay) PMID:37787768
- rpl2702: rpl2702delta (deletion, cell growth assay) PMID:37787768
- rpl1001: rpl1001delta (deletion, cell growth assay) PMID:37787768
- pib2: pib2delta (deletion, cell growth assay) PMID:37787768
- omh1: omh1delta (deletion, cell growth assay) PMID:37787768
- erv2: erv2delta (deletion, cell growth assay) PMID:37787768
- msc1: msc1delta (deletion, cell growth assay) PMID:37787768
- vps8: vps8delta (deletion, cell growth assay) PMID:37787768
- pvg1: pvg1delta (deletion, cell growth assay) PMID:37787768
- mac1: mac1delta (deletion, cell growth assay) PMID:37787768
- SPOM_SPAC1F12.10C (NADPH-hemoprotein reductase): SPAC1F12.10cdelta (deletion, cell growth assay) PMID:37787768
- toc1: toc1delta (deletion, cell growth assay) PMID:37787768
- rpl1801: rpl1801delta (deletion, cell growth assay) PMID:37787768
- opa3: opa3delta (deletion, cell growth assay) PMID:37787768
- rpl4301: rpl4301delta (deletion, cell growth assay) PMID:37787768
- SPOM_SPAC1039.08: soa1delta (deletion, cell growth assay) PMID:37787768
- cmr2: cmr2delta (deletion, cell growth assay) PMID:37787768
- nup37: nup37delta (deletion, cell growth assay) PMID:37787768
- pdi2: pdi2delta (deletion, cell growth assay) PMID:37787768
- rps1502: rps1502delta (deletion, cell growth assay) PMID:37787768
- rps1501: rps1501delta (deletion, cell growth assay) PMID:37787768
- SPOM_SPBC24C6.09C: SPBC24C6.09cdelta (deletion, cell growth assay) PMID:37787768
- gyp3 (GTPase-activating protein Gyp3): gyp3delta (deletion, cell growth assay) PMID:37787768
- ubc15: ubc15delta (deletion, cell growth assay) PMID:37787768
- SPOM_SPAC4F10.16C: SPAC4F10.16cdelta (deletion, cell growth assay) PMID:37787768
- SPOM_SPBC800.11: SPBC800.11delta (deletion, cell growth assay) PMID:37787768
- SPOM_SPBPB8B6.05C: SPBPB8B6.05cdelta (deletion, cell growth assay) PMID:37787768
- rex3: rex3delta (deletion, cell growth assay) PMID:37787768
- aly2: aly2delta (deletion, cell growth assay) PMID:37787768
- fft2: fft2delta (deletion, cell growth assay) PMID:37787768
- rad13: rad13delta (deletion, cell growth assay) PMID:37787768
- got1: got1delta (deletion, cell growth assay) PMID:37787768
- aar2: aar2delta (deletion, cell growth assay) PMID:37787768
- mad1: mad1delta (deletion, cell growth assay) PMID:37787768
- rpl1601 (60S ribosomal protein uL13): rpl1601delta (deletion, cell growth assay) PMID:37787768
- chp1: chp1delta (deletion, cell growth assay) PMID:37787768
- mug143: mug143delta (deletion, cell growth assay) PMID:37787768
- htr12: htr12delta (deletion, cell growth assay) PMID:37787768
- rlc1: rlc1delta (deletion, cell growth assay) PMID:37787768
- syt22: syt22delta (deletion, cell growth assay) PMID:37787768
- apl3: apl3delta (deletion, cell growth assay) PMID:37787768
- SPOM_SPAPB2C8.01 (glycoprotein): pfl10delta (deletion, cell growth assay) PMID:37787768
- SPOM_SPAC18G6.13 (uncharacterized protein): eas1delta (deletion, cell growth assay) PMID:37787768
- dpe1: dpe1delta (deletion, cell growth assay) PMID:37787768
- rpt6: rpt6delta (deletion, cell growth assay) PMID:37787768
- cap1: cap1delta (deletion, cell growth assay) PMID:37787768
- ptp4: ptp4delta (deletion, cell growth assay) PMID:37787768
- SPOM_SPAC222.13C: SPAC222.13cdelta (deletion, cell growth assay) PMID:37787768

Phenotype: resistance to calcofluor and sodium dodecyl sulfate
An increased chemical resistance phenotype observed in the vegetative growth phase of the life cycle in which cells grow in the presence of higher concentrations of calcofluor and sodium dodecyl sulfate than normal.
Identifier: FYPO:0009079
Synonyms: resistance to calcofluor and SDS; resistance to calcofluor and SDS during vegetative growth; resistance to calcofluor and SDS in combination; resistance to calcofluor and sodium dodecyl sulfate during vegetative growth; resistance to calcofluor and sodium dodecyl sulfate in combination; resistant to calcofluor and SDS
Parent terms: is a increased resistance to chemical during vegetative growth
